Disease: Burn-McKeown syndrome
Species: Xenopus tropicalis
Database: Alliance of Genome Resources disease annotations
Description: A syndrome that is characterized by bilateral choanal atresia, cranio-facial dysmorphism, hearing loss, heart abnormalities, and short stature.
Identifier: DOID:0080695
Synonyms: bilateral choanal atresia, cardiac defects, deafness, and dysmorphic appearance; BMKS; choanal atresia - deafness - cardiac defects - dysmorphism syndrome; CHOANAL ATRESIA-HEARING LOSS-CARDIAC DEFECTS-CRANIOFACIAL DYSMORPHISM SYNDROME; TXNL4A-RELATED CONDITION
Parent terms: is a syndrome; is a Oculootofacial Dysplasia; is a Facies; is a Deafness; is a choanal atresia
Evidence codes: IEA electronic annotation

Associated genes (1):
- txnl4a (thioredoxin like 4A): implicated via orthology, IEA based on DIB1 (Sce), TXNL4A (Hsa)
